SPI1 (human)
Homo sapiens, Enrichr library TRANSFAC and JASPAR PWMs

Set type: genes with a predicted binding motif of a transcription factor near the promoter
Resource: http://jaspar.genereg.net/html/DOWNLOAD/

Genes (1637):
SEPTIN14, MARCHF3, MARCHF6, A2M, AANAT, ABCA4, ABCC10, ABCC11, ABCD2, ABCF1, ABHD16B, ABHD17A, ABR, ABRAXAS1, ACACA, ACBD4, ACER1, ACER3, ACOT11, ACSBG2, ACSL5, ACTC1, ACTL7A, ACTN1, ACTR1B,
ACTRT3, ACY1, ADAM23, ADAM8, ADAM9, ADCK1, ADCY9, ADD1, ADGRE2, ADGRE3, ADGRG7, ADH5, ADORA2B, ADRA1D, AEN, AFF2, AFF3, AFG2A, AGAP4, AGAP7P, AGL, AGO3, AGPAT3, AGTR1, AIP,
AKAP12, ALDH3B2, ALDH5A1, ALMS1P1, AMIGO2, AMOTL1, AMPD2, AMPD3, AMPH, ANGEL1, ANGPTL6, ANK3, ANKK1, ANP32A-IT1, ANPEP, ANTKMT, ANXA3, ANXA6, AP2A1, AP3S1, APBB2, APLNR, APOB, APOBEC1, APOBR,
APOL1, APOO, APRG1, AQP1, AQP11, AQP8, ARFGAP3, ARFIP1, ARGLU1, ARHGAP5, ARHGAP9, ARHGEF11, ARHGEF3, ARHGEF35, ARHGEF39, ARHGEF5, ARHGEF9, ARL1, ARL3, ARL6IP4, ARMC12, ARMCX2, ARMCX3, ARMCX6, ARPP21,
ARRB2, ARTN, ASAP3, ASB12, ASB4, ASCL2, ASIC1, ASIC3, ASPDH, ATF4, ATG5, ATG7, ATOH7, ATOH8, ATOSB, ATP11B, ATP2C2, ATP5F1A, ATP5F1E, ATP6V1B1, ATP6V1G2-DDX39B, ATRIP, ATRNL1, ATXN3, AURKA,
B3GNT4, B4GALNT4, B4GALT5, BAD, BAG4, BANK1, BATF3, BCAP29, BCAR1, BCAT1, BCKDHA, BCL2, BDNF, BEND5, BEND7, BFSP1, BHLHE22, BICD1, BIN3, BIN3-IT1, BIRC3, BLCAP, BLNK, BLTP2, BMAL2,
BMERB1, BMF, BNIP5, BOP1, BPIFA1, BRD2, BRDT, BRME1, BRSK2, BTAF1, BTBD1, BTD, BTG1, BTN2A1, BTN2A2, BTN3A1, BUD13, C10orf105, C12orf60, C14orf93, C15orf61, C17orf67, C17orf75, C19orf18, C1orf216,
C1QL1, C1QL2, C1QTNF2, C20orf173, C3orf22, C3orf52, C7orf25, CA2, CACNB2, CACNG8, CADM2, CADPS2, CALCR, CALHM6, CAMK2A, CAMKK1, CAMP, CAND2, CAP1, CAPN1, CAPN3, CAPZA2, CARD8, CASQ1, CATSPER2,
CBR4, CCDC102B, CCDC112, CCDC124, CCDC157, CCDC50, CCDC71, CCL1, CCL20, CCL26, CCM2, CCM2L, CCNB3, CCNE2, CCNL1, CCNP, CCNQ, CCNYL1, CCP110, CCSAP, CCT5, CD200R1, CD207, CD248, CD40,
CD40LG, CD86, CDC16, CDC20, CDCP1, CDK1, CDK16, CDKN1A, CDKN1B, CDR1, CELF1, CELF2, CENPM, CENPQ, CEP15, CEP152, CEP43, CEP97, CERKL, CERS4, CES5A, CFAP43, CFAP45, CFAP47, CFLAR,
CHAT, CHEK2, CHERP, CHIT1, CHML, CHMP1A, CHMP2A, CHODL, CHORDC1, CHRD, CHRNA5, CHRNB1, CHST14, CIAPIN1, CIMAP2, CIMIP4, CIMIP5, CKAP2, CKB, CLASP2, CLC, CLDN6, CLDND2, CLEC4F, CLEC6A,
CLN3, CLPSL2, CLTB, CMKLR1, CMTM5, CNGA3, CNGB3, CNNM2, CNOT1, CNOT3, CNOT6, CNOT8, CNTLN, CNTN4, COL18A1, COL1A2, COL2A1, COL4A2, COMMD3, COMMD3-BMI1, COMMD9, COMTD1, COPA, COPG2, CORO1B,
CORO2A, CORO2B, CORO7, CORO7-PAM16, COX18, COX7C, COXFA4, CPEB1, CPEB4, CPS1, CPSF4, CPXM2, CR1, CR2, CRH, CRIPT, CRIPTO, CRISP1, CRLS1, CRY1, CSAD, CSF2RA, CSF3R, CSHL1, CSN1S1,
CSN2, CSNK1A1L, CSRNP1, CST8, CSTPP1, CTDSPL, CTPS2, CTSG, CTSK, CTSO, CTSZ, CYP21A2, CYP2B6, CYP2D6, CYP3A43, CYP4B1, CYSLTR2, CZIB, DAG1, DARS1, DAXX, DBF4, DBI, DBNDD1, DBNDD2,
DCAF6, DCLRE1B, DCP1A, DCPS, DCTN4, DDIT4L, DDX39B, DDX46, DDX53, DDX59, DEFA1, DEFA1B, DEFA4, DEFB118, DEFB121, DEGS1, DENND1A, DENND1B, DENND4B, DEPDC5, DGKE, DGKI, DHRS12, DHRS4L2, DHRS9,
DHX8, DIPK2A, DIXDC1, DKK4, DLG2, DMBT1, DMD, DNASE1, DNASE1L3, DNASE2, DNM1, DNM2, DOCK5, DOCK8, DPF3, DPH6, DPP8, DPY19L4, DPYSL4, DR1, DRAP1, DRC4, DST, DSTYK, DTD1,
DTHD1, DTNA, DTNB, DTWD2, DUS4L, DUSP1, DUSP22, DUSP4, DYNLT2B, DZIP1, EBF2, ECHDC3, EDC3, EDC4, EEF1AKMT3, EFHC1, EFNB3, EHMT2, EID2, EIF2AK3, EIF4A1, EIF4EBP2, EIF6, ELAPOR1, ELOB,
ELP5, EME1, EMID1, EML2, ENDOV, ENPP2, ENTPD7, ENTREP1, EOGT, EPB41L5, EPB42, EPCAM, EPCIP-AS1, EPHA10, EPHB3, EPHB6, ERCC2, ERO1B, ESCO1, ESRG, ESYT1, ETNK2, ETS1, EWSR1, EXOC6,
EXOC7, EXOSC6, EXOSC9, EXPH5, F10, F2R, FAM120C, FAM13B, FAM20B, FAM25A, FAM25BP, FAM50A, FAM50B, FAM53A, FAN1, FARP1, FARSB, FASTKD2, FBH1, FBXL21P, FBXL8, FBXW7, FCGR1BP, FCGR3A, FCRL1,
FCRLA, FCRLB, FGF1, FGF4, FHL3, FHOD1, FILIP1, FKBP4, FLOT1, FLOT2, FLRT3, FMNL1, FMNL2, FNBP1, FOXK2, FOXM1, FPGS, FPR1, FRMD6, FRS2, FXR2, FYB1, FZD10, GABPB1, GABRA5,
GABRB3, GABRD, GADD45B, GADD45G, GALC, GALK1, GARIN1B, GARIN4, GBA2, GCK, GCNT2, GDE1, GDPD3, GEM, GFRA2, GGTLC1, GH1, GID4, GIP, GJB1, GJD4, GLA, GMIP, GNAS, GNAT1,
GNL1, GOLGA7B, GOLM1, GOLT1B, GORAB, GP6, GPA33, GPANK1, GPATCH2, GPATCH2L, GPATCH8, GPBAR1, GPC6, GPD2, GPHRB, GPN1, GPR132, GPR137, GPR137B, GPR156, GPR180, GPR35, GPR65, GPR82, GPRASP3,
GPS2, GPSM1, GPX6, GRAMD2B, GRID1, GRIK3, GRIN2A, GRK4, GRN, GRSF1, GSDMC, GSDME, GSG1, GSPT2, GSTO1, GTF2H1, GTF2I, GTPBP10, GTPBP6, GTPBP8, GUCA1A, GUCD1, GYS1, H1-7, H2AC1,
H3-3A, HACD3, HAP1, HAS3, HAVCR1, HAX1, HBD, HCG26, HCN1, HCP5, HCRTR2, HDC, HDLBP, HECA, HELB, HEPACAM2, HEPN1, HIRIP3, HK1, HLA-DMA, HLA-DPB1, HLA-DRB3, HLA-DRB5, HLA-E, HLX,
HMCES, HMGN4, HMGN5, HNF1B, HNRNPDL, HNRNPH2, HOXA10, HPGD, HRH2, HS2ST1, HSCB, HSD17B1, HSD17B10, HSDL2, HSFX1, HSFX2, HTR1F, HTR7, HTRA1, HYAL1, HYAL4, IAPP, IARS1, IARS2, IBA57,
ICAM3, ICE2, IFI44, IFT27, IFT54, IGBP1, IGSF11, IL10, IL11RA, IL12B, IL12RB1, IL12RB2, IL16, IL17B, IL17RD, IL18BP, IL1B, IL1R2, IL1RN, IL23A, IL26, IL40, IL4I1, IL5, IL6R,
INAVA, INIP, INO80E, IQCJ, IQCJ-SCHIP1, IQGAP2, IQGAP3, IRAG1, IRF1, IRF2BP1, IRF4, IRX1, ISCU, ISG15, ISG20, ITGA2B, ITGB8, ITK, ITPA, ITPKB, IVL, JAK3, KANSL1, KAT2B, KAZN,
KCNA2, KCNAB1, KCNE4, KCNIP2, KCNJ9, KCNK13, KCNK15, KCNN1, KCTD18, KCTD20, KDF1, KDM5C, KDR, KIAA0513, KIAA1671, KIF1A, KIF24, KIF4A, KIF4B, KIF5B, KIFC3, KIR2DL1, KIR3DS1, KIRREL1, KLHL14,
KLHL20, KLHL31, KLHL38, KLHL41, KLHL8, KLK10, KLK5, KLK9, KLRG1, KNG1, KPRP, KRT17, KRT18, KRT23, KRT28, KRT4, KRT6A, KRT72, KRT86, KRTAP10-4, KRTAP10-8, KRTAP9-4, KRTAP9-8, KRTCAP3, KXD1,
LAMP2, LANCL1, LANCL2, LAS1L, LCAT, LCE3C, LCE3D, LCE5A, LCE6A, LDAF1, LDB3, LDLRAD1, LECT2, LEMD1, LENEP, LGALS13, LGSN, LIG4, LILRB1, LIM2, LIN28A, LIN37, LINC00593, LINC00685, LINC02877,
LINGO4, LIX1L, LMBRD2, LMOD1, LMX1B, LOC100128071, LOC100131320, LOC100289511, LOC100499177, LOC286238, LOC391322, LOC401242, LOC440518, LOC440926, LOC648740, LOC730668, LONRF3, LOXL2, LPAR6, LPIN3, LPXN, LRP10, LRRC10, LRRC18, LRRC31,
LRRIQ1, LRRK1, LRSAM1, LSM1, LSM2, LSM5, LST1, LTBP4, LUZP6, LY75-CD302, LYG2, LYPD6B, LYRM1, LYRM4, LYST, LYZL6, LZTS3, M6PR, MAB21L3, MAJIN, MAN2B1, MANBAL, MAP10, MAP1LC3A, MAP2K3,
MAP2K7, MAP7, MAPKAP1, MARK2, MAST4, MB, MB21D2, MBD1, MBD3L3, MBD3L4, MBD3L5, MBNL3, MBTD1, MC2R, MCF2, MCMDC2, MCOLN2, MDGA2, MED21, MED4, MEFV, MFAP3L, MGAT4C, MGP, MIA2,
MIB2, MICU2, MID2, MIEF1, MIF4GD, MILR1, MIR101-1, MIR148B, MIR3648-1, MIR3687, MIR411, MIR663A, MIR663B, MIR758, MIR9-2HG, MIR940, MITF, MKLN1, MLH3, MLPH, MMACHC, MME, MMP13, MNMIP1, MOB1B,
MOCS2, MORN2, MOSPD3, MOV10L1, MPC2, MPDZ, MPST, MPZL1, MPZL2, MRC2, MRPL10, MRPL24, MRPL38, MRPS11, MRPS12, MS4A4A, MSMB, MSN, MSRA, MSS51, MSX2P1, MT1G, MTA2, MTHFD2L, MTHFR,
MTO1, MTPN, MTRNR2L3, MTUS1, MUC20, MX1, MXI1, MYADM, MYB, MYBL2, MYCN, MYCT1, MYL1, MYLK, MYLK3, MYNN, MYO18B, MYO1A, MYO1C, MYO1F, MYOCD, MYOZ1, MZB1, NADK, NAPG,
NAPSA, NAT10, NAV3, NBPF14, NCAM1, NCBP3, NCF2, NCF4, NCKAP1L, NCLN, NCOA2, NDRG2, NDST2, NDUFA10, NDUFB1, NDUFS4, NDUFS7, NEDD8, NEDD8-MDP1, NEK6, NEU1, NFATC4, NFIA, NFXL1, NGLY1,
NHEJ1, NHS, NINJ2, NINL, NIPAL4, NIPBL, NKX3-1, NKX6-1, NLGN4X, NLGN4Y, NLRC5, NLRP1, NLRP12, NMBR, NME7, NMI, NMNAT2, NOL8, NOMO3, NPLOC4, NPRL2, NPSR1, NR0B2, NR2F2, NR3C1,
NR6A1, NRN1, NRN1L, NRSN2, NSA2, NSFL1C, NSUN3, NTF4, NTMT1, NTNG1, NTRK2, NTSR2, NUAK1, NUBP1, NUCKS1, NUDCD1, NUDT17, NUDT6, NUGGC, NUP188, NUP62, NUPR1, NUTF2, NXNL2, NXPE1,
NXPE3, OAF, OAZ2, OBSCN, OCSTAMP, ODAD1, ODC1, OGDHL, OLFML1, OPCML, OPHN1, OPRL1, OR11H2, OR4A5, OR4C13, OR52K1, OR5A2, OR6B1, OR6C65, OR7A5, OR9Q2, ORC3, OSBPL10, OSBPL3, OSBPL6,
OSBPL9, OSR1, OTOA, OXR1, P2RY12, PACSIN1, PAGE4, PALMD, PANK1, PAPOLB, PAPSS2, PAQR6, PARM1, PARP8, PAXIP1, PBOV1, PCBP4, PCDH9, PCDHA11, PCDHB5, PCNP, PCSK5, PDCD10, PDCL, PDE1B,
PDE1C, PDE4B, PDE4D, PDE6C, PDGFC, PDGFRL, PDHA1, PDHB, PDHX, PDIA2, PDPN, PDSS1, PDYN, PDZD9, PDZRN3, PEF1, PEG3, PEMT, PEX39, PF4V1, PFDN4, PFKM, PGAM2, PGAM5, PGAP4,
PGBD5, PGGHG, PGK2, PGM1, PHAF1, PHB1, PHB2, PHC1, PHC2, PHF21B, PHGR1, PHOSPHO1, PHYH, PIAS3, PIEZO2, PIGB, PIGG, PIGV, PIGY, PIK3R2, PILRB, PISRT1, PITRM1, PIWIL3, PKLR,
PKN1, PLA1A, PLA2G12B, PLA2G15, PLAC8, PLAG1, PLAGL1, PLB1, PLCB4, PLCD3, PLCG2, PLD4, PLET1, PLK4, PLK5, PLXNA4, PMPCA, PNCK, PNISR, PNLDC1, POLDIP3, POLR2F, POLR3K, POMC, POMT2,
POMZP3, PON3, POU6F2, PPAN, PPAN-P2RY11, PPBP, PPM1F, PPM1L, PPM1M, PPP1R12C, PPP1R3A, PPP1R3D, PPP2R5C, PPP4R1, PPWD1, PRAMEF1, PRAMEF13, PRAMEF19, PRAMEF3, PRDX1, PRIMA1, PRKACB, PRKAG2, PRKCZ, PRKG1,
PRKX, PROSER3, PROX1, PROZ, PRPF38B, PRPF40B, PRR16, PRRC2A, PRRC2B, PRTN3, PRXL2A, PRXL2C, PSG1, PSIP1, PSMA3-AS1, PSMB7, PSTPIP1, PTAFR, PTEN, PTER, PTGDR2, PTGS1, PTK2B, PTPN11, PTPN20,
PTPN22, PTPN6, PTPRZ1, PTRH1, PUDP, PUM2, PUS7L, PXMP4, PXN, PXYLP1, PYGO2, QDPR, QKI, QTMAN, R3HDM4, RAB13, RAB17, RAB35, RAB42, RAB6C, RABL2A, RABL2B, RAI2, RALGAPA1, RARA,
RARS1, RASGEF1B, RBBP5, RBFOX1, RBM17, RBM24, RBM25, RBM27, RBM43, RBMS1, RBMXL2, RDH11, RDX, REEP5, REPIN1, RERE, REXO1L1P, REXO1L2P, RFLNB, RFPL2, RFT1, RGPD1, RGPD4, RHBDD3, RHO,
RHOJ, RHOXF1, RHPN1, RIC1, RIOX1, RIPPLY3, RMDN2, RMI2, RNF13, RNF130, RNF133, RNF149, RNF166, RNF175, RNF181, RNF182, RNF24, RNF39, RNFT2, ROBO1, ROPN1, ROPN1B, RPA2, RPAP3, RPF2,
RPGR, RPL13A, RPL15, RPL22, RPL5, RPP30, RPS19, RPS20, RPS21, RPS26, RPS27, RPS6, RPTN, RRAS2, RRP15, RSPH4A, RTCB, RTF1, RTL5, RTL8B, RTN1, RTP3, RXFP3, SAG, SAMD4A,
SAP30L-AS1, SARDH, SATB1, SCAF4, SCARB2, SCARNA14, SCARNA9, SCD5, SCGB3A2, SCIMP, SCML4, SCN1A, SCN2A, SCN4B, SCN5A, SCN8A, SCNN1A, SDCBP2, SDHAF1, SEC14L1, SEC14L2, SEC63, SECISBP2, SEL1L, SEL1L3,
SELL, SELP, SEM1, SEMA3B, SEMA4G, SEPHS1, SEPTIN3, SERINC1, SERPINA1, SERPINA10, SERPINA7, SERPINB1, SERPING1, SERPINI1, SESN2, SESN3, SF1, SGCA, SGCB, SGCZ, SGSM2, SGSM3, SH2D4A, SHANK2, SHC3,
SHD, SHLD1, SIAH1, SIGLEC10, SIGLEC12, SIGLEC15, SIGLEC7, SIN3A, SIRPB2, SIRPD, SIT1, SKIC8, SLA2, SLC14A1, SLC16A1, SLC16A11, SLC16A5, SLC18A3, SLC1A1, SLC24A5, SLC25A25, SLC25A26, SLC25A3, SLC25A4, SLC26A3,
SLC30A8, SLC34A2, SLC38A11, SLC38A3, SLC39A2, SLC3A1, SLC3A2, SLC41A1, SLC41A3, SLC46A2, SLC4A7, SLC50A1, SLC6A16, SLC71A2, SLC7A2, SLC7A8, SLC8B1, SLCO1A2, SLCO2B1, SLIRP, SMAD3, SMAD7, SMARCA4, SMARCA5, SMCR5,
SMTNL1, SMURF1, SNORA19, SNORD114-6, SNTB2, SNX17, SOX8, SP100, SP140, SPACA1, SPACA6, SPAG4, SPATA18, SPATA21, SPATA31G1, SPATA6, SPATA6L, SPATS1, SPC25, SPIDR, SPMIP4, SPMIP9, SPOCK1, SPOCK3, SPOPL,
SPP1, SPP2, SPRR2A, SPTSSB, SRD5A2, SRP9, SRPK2, SRRD, SRSF12, SSBP3, SSH3, SSU72, ST3GAL6, ST8SIA4, ST8SIA5, STAC2, STAC3, STARD13, STARD8, STAU1, STEEP1, STIP1, STK39, STON1-GTF2A1L, STXBP6,
SULF1, SULT1A3, SULT1A4, SULT1C2, SUMF2, SUN1, SUPT16H, SURF6, SV2A, SWSAP1, SYBU, SYK, SYN1, SYNPO2L, SYT15, SYTL5, TAAR5, TAB2, TAC3, TAF15, TAFA5, TAGLN3, TALDO1, TANGO6, TAS2R3,
TASOR2, TBC1D19, TBC1D2, TBC1D7, TBXAS1, TCEAL7, TCEAL9, TCERG1, TCF19, TCF20, TCTN3, TDRD5, TEF, TEKTL1, TENT4A, TEPSIN, TES, TESC, TESK2, TEX261, TEX264, TFF1, TFPI, TFPI2, TGFB1I1,
TGFB2, TGFBR3, TGIF2-RAB5IF, THEMIS, THNSL2, THPO, TIE1, TIMM10B, TIMM9, TIMP3, TINAGL1, TIPE3, TLK1, TLL1, TLR1, TLR7, TMA7, TMC6, TMCO6, TMEM101, TMEM126A, TMEM129, TMEM134, TMEM135, TMEM165,
TMEM225, TMEM255A, TMEM273, TMIE, TMIGD1, TMPRSS11A, TMPRSS5, TMSB15B, TMUB2, TMX4, TNF, TNFRSF12A, TNFSF4, TNS2, TNXB, TOM1L1, TONSL, TOR1AIP2, TOX2, TOX3, TRAF5, TRAFD1, TRAPPC2L, TRAPPC4, TRIM14,
TRIM26, TRIM35, TRIM38, TRIM40, TRIM42, TRIM6, TRIM6-TRIM34, TRIM65, TRIM8, TRIP4, TRMT11, TRMT61A, TRNAU1AP, TRPM5, TRUB1, TSC2, TSPAN3, TSPY2, TSPYL2, TTC17, TTC21B, TTC33, TTC5, TTF2, TTLL6,
TUBA4A, TWIST1, TXLNB, TXLNGY, TXNDC9, TXNRD2, TYK2, TYW5, U2AF1L4, UBAC1, UBE2E2, UBE2F, UBE2F-SCLY, UBE2O, UBE2Q2, UBE2W, UBE4B, UBL4B, UBQLN2, UBR5, UBXN11, UCHL3, UCP2, UCP3, UGT1A6,
UGT8, UMODL1, URI1, USP39, USP47, UTF1, UTP18, UTP23, UTS2, UXS1, VARS1, VEGFD, VEPH1, VEZT, VGLL4, VPS13B, VPS8, VRK2, VRK3, WASHC2A, WDFY1, WDFY4, WDR41, WDR89, WNK1,
WNT16, WNT8A, WWC1, XG, XPC, XTBD1, YAF2, YBEY, YIF1B, YIPF1, YPEL3, ZBTB24, ZBTB41, ZC3H11D, ZC3H15, ZC3HAV1, ZCCHC14, ZDHHC16, ZDHHC20, ZDHHC24, ZFC3H1, ZFP57, ZFP91, ZFPL1, ZFYVE19,
ZMYM6, ZNF12, ZNF14, ZNF177, ZNF181, ZNF202, ZNF266, ZNF28, ZNF311, ZNF320, ZNF324, ZNF384, ZNF444, ZNF473, ZNF485, ZNF491, ZNF497, ZNF500, ZNF583, ZNF618, ZNF639, ZNF646, ZNF667, ZNF669, ZNF69,
ZNF746, ZNF75D, ZNF76, ZNF8, ZNF84, ZNF844, ZNHIT3, ZNHIT6, ZNRD2, ZPBP2, ZSCAN9, ZSWIM6
